GO term: calcium-dependent cysteine-type endopeptidase inhibitor activity
Species: Gallus gallus
Database: Gene Ontology annotations
Description: Binds to and stops, prevents or reduces the activity of a calcium-dependent cysteine-type endopeptidase, any enzyme that hydrolyzes peptide bonds in polypeptides by a mechanism in which the sulfhydryl group of a cysteine residue at the active center acts as a nucleophile in a calcium-dependent manner.
Identifier: GO:0010859
Parent terms: is a cysteine-type endopeptidase inhibitor activity
Aspect: molecular function
Evidence codes: IBA biological aspect of ancestor; IEA electronic annotation

Genes annotated directly (2):
- CAPN2 (calpain 2): enables, IEA
- CAST (calpastatin): enables, IBA
